# gga-miR-1329-5p

Organism: Gallus gallus
Source: miRDB v6.0
Method: targets predicted by MirTarget, scored from 50 to 100; a score above 80 is most likely real

Predicted targets, score 80 to 90 (153):
ADORA1, AGAP1, AK5, ALDH1A3, ANAPC10, ANKRD26, ARHGAP10, ARHGAP42, ARID2, ASB1, ASTN1, ATP6V1C1, BARD1, BMP6, BTAF1, CANX, CDH8, CDK15, CDK17, CHCHD4, CPED1, CSNK1E, CUX1, CYB5R1, DAB2IP,
DACT2, DCAF13, DENND3, DPP10, EEA1, ENSA, EP300, ERBIN, ESRP2, EXTL3, FADS2, FAM222B, FBXL8, FBXW7, FGD5, FRY, GAD1, GIN1, GLUL, GMFB, GNB1, GOLGA3, GPR19, GRIA4, HSPD1,
IBTK, IFTAP, IKZF1, IL22RA2, IMPA1, INSYN2A, ITGB8, JAG1, KCNK10, KLF12, KMT5B, KYNU, LRP12, LTBP1, MAP3K15, MNT, NAA15, NAB1, NADK, NBEAL1, NDST3, NEUROD4, NF1, NHS, NME5,
NOVA1, NTPCR, OTUD4, PDE3B, PDLIM1, PDZD11, PEDS1, PIGL, PPM1G, PPP1R36, PPP2R5E, PPP6R3, PRKD3, PTPRS, RAB3A, RAD54B, RBM12, RBM24, RCOR1, RFFL, RGS7BP, RNF157, RPN2, RPRD1A, RPS6KA5,
RRAD, RRAGC, RRN3, RSPH14, SAMD12, SATB1, SEZ6L, SGMS2, SH3TC1, SHROOM2, SKI, SLC25A37, SLC39A10, SLC6A17, SMAP1, SMARCD3, SMCO4, SRPK2, SRRM1, STAT1, STK38, STXBP6, SULT4A1, SYAP1, TBC1D30,
TENM1, TENM2, THL, TMEM255A, TMEM33, TNPO1, TOX3, TSPAN13, TSPO, UBE2R2L, UBR7, USP31, USP33, VPS41, WDR48, WDR89, WRN, WWC3, XKR6, XKR9, ZBTB41, ZBTB43, ZCCHC2, ZDHHC15, ZDHHC2,
ZEB1, ZNF652, ZSWIM6

Predicted targets, score 90 to 100 (73):
ABHD13, ADAM22, ADAMTS5, ADGRL2, AGMO, AGPS, AMPD3, ANKRD46, ATG7, CAPZA2, CDS2, CREBBP, CSNK1A1, CSNK1D, DDX3X, DESI2, EDNRB, ELL, ERMARD, FAM117B, FAM155A, FBN1, FOXF1, FRYL, FUT9,
GABRA1, GALC, GRID2, GTF2H3, GUCY1A3, HAPSTR1, HIF1A, HNRNPK, JADE2, KCNMB2, KIF3A, LDHA, MAP2, MAP6, MCEE, MEGF9, MOSPD1, NFASC, NFIL3, NR4A3, PAIP1, PAXBP1, PGAP1, PPP4R2, PRKAG2,
PRPF4B, PXDN, RAPGEF2, RHOB, RNF5, ROR1, RPS6KA1, SCAI, SCHIP1, SCN3A, SCN8A, SEC24C, SOS2, SPOCK3, STRBP, TCF12, THSD7A, TXLNG, UBE2D1, USP24, USP34, ZER1, ZNF704

Transcript models since retired from RefSeq, score 80 or more (168):
XM_015295850, XM_015285328, XM_015283741, XM_015282274, XM_015289332, XM_004935885, XM_015280376, XM_004943520, XM_015282365, XM_015282277, XM_015284937, XM_004940502, XM_424842, XM_015281038, XM_015295634, XM_015284667, XM_015289319, XM_015293053, XM_015276198, XM_015289342, XM_015278767, XM_015289473, XM_015282822, XM_015281041, XM_015296375,
XM_015290498, XM_004936503, XM_015275264, XM_004949174, XM_015281283, XM_015280562, XM_015288010, XM_015276716, XM_015284603, XM_004940510, XM_015296374, XM_015285501, XM_015301032, XM_015284942, XM_015286784, XM_004940506, XM_015291195, XM_004943009, XM_015289318, XM_004938492, XM_015289327, XM_004938487, XM_015282276, XM_015290941, XM_015289475,
XM_004940505, XM_004947552, XM_015285184, XM_015275263, XM_420030, XM_015279846, XM_004939026, XM_419869, XM_015291850, XM_015280560, XM_015293052, XM_015282273, XM_015295682, XM_015283234, XM_015289297, XM_015285500, XM_003642123, XM_015285327, XM_015285186, XM_015286785, XM_015275262, XM_015282275, XM_004938484, XM_015294143, XM_015276197,
XM_015289340, XM_015300259, XM_004940500, XM_015283742, XM_015285324, XM_015278509, XM_015300056, XM_015278191, XM_015289328, XM_015289334, XM_015282271, XM_004949600, XM_015285321, XM_015279847, XM_015279848, XM_004940501, XM_015280235, XM_004943460, XM_015282270, XM_015285499, XM_015280725, XM_004938491, XM_015281575, XM_015284940, XM_015300027,
XM_015290942, XM_015276199, XM_015276201, XM_015275259, XM_015285326, XM_015289331, XM_015285325, XM_015284938, XM_015275327, XM_416886, XM_015282979, XM_015276196, XM_015287892, XM_015299169, XM_004935887, XM_015280559, XM_015284526, XM_015295632, XM_015275673, XM_015302242, XM_015295638, XM_015280708, XM_015281576, XM_015299170, XM_015275260,
XM_004935886, XM_015280234, XM_015289323, XM_015279844, XM_416445, XM_015279424, XM_015281036, XM_015289392, XM_015289329, XM_015275261, XM_015286779, XM_004942428, XM_015289333, XM_015295639, XM_015284941, XM_015294029, XM_004934543, XM_015289322, XM_015285323, XM_015284939, XM_015300258, XM_015291782, XM_015280557, XM_015289339, XM_421964,
XM_004939024, XM_004949410, XM_015289330, XM_015289325, XM_004943012, XM_015280558, XM_015281718, XM_015287498, XM_004938485, XM_015276200, XM_015287339, XM_015281037, XM_004942430, XM_015293054, XM_015281574, XM_015285322, XM_004942673, XM_015282688
